microRNA set: positive regulation of vascular endothelial growth factor signaling pathway
Species: Homo sapiens
Database: miEAA, miRPathDB GO Biological process mature

microRNAs (1):
hsa-miR-324-5p
